Cytoplasmic dynein heavy chains (DYNC)
Drosophila melanogaster, FlyBase gene groups

Identifier: FBgg0000378
Parent terms: subgroup of Dynein heavy chains (DYN-HC)

Members (2):
- btv (beethoven)
- Dhc64C (Dynein heavy chain 64C)
